Disease: Large foramen magnum
Species: Homo sapiens
Database: DisGeNET, all sources
UMLS: C1844508
Class: Finding

Score 0.1 to 0.3 (6):
RUNX2, CREBBP, EP300, FLNA, GPSM2, RAB23
